microRNA set: cellular response to fatty acid (GO:0071398)
Species: Mus musculus
Database: miEAA, GO Annotations mature

microRNAs (2):
mmu-miR-467b-5p, mmu-miR-92a-3p
